# Diaphragmatic Hernia

Organism: Homo sapiens
Source: Enrichr library DisGeNET
Set type: genes associated with a disease
Resource: https://www.disgenet.org

Genes (63):
ACE AGT AGTR1 AQP5 BMP4 CFTR EDIL3 EDN1 EDNRA EDNRB EFNB1 ELN FGF18 FGF2 FGF7 FOXA2 FREM1 GATA4 GATA6 GJA1 HLX HOXA5 HOXB3 ICAM1 IGF1
IGF2 IL6 KCNA2 KCNB1 KCNMA1 KIF7 LRP1 LRP2 MEF2A MMP1 MYOD1 NDST1 NKX2-1 NOS2 NOS3 NPPA NPPB NR2F2 PAX3 PDGFRA RARB RXRA SFTPB SFTPC SHH
SLIT3 SOX7 STRA6 TGFB1 THAS THRA THRB TIMP2 TNF UCHL1 VCAM1 WT1 ZFPM2
